# Blood Vessel Smooth Muscle cell - Respiratory System

Organism: Homo sapiens
Source: Enrichr library HuBMAP ASCTplusB augmented 2022
Set type: marker genes of a cell type
Resource: https://hubmapconsortium.github.io/ccf-asct-reporter/

Genes (103):
PPFIBP1 HSPG2 MYO18A DDR1 ZFTA ZC3H7B KANK1 LMO7 EP400 EGFR NHSL3 CEP170B BCL9 PTPRU GNA11 ARHGEF17 TEAD1 LRIG3 SHANK3 ACVR1B OBSL1 SLC6A9 DAB2IP YAP1 HDAC7
ZMIZ1 GLIS2 DOT1L NUMA1 MTSS2 KMT2D AFDN ADCY6 AGRN TEAD2 FGFR3 WDFY3 SLC45A3 OBSCN CNOT12 FZD1 ITGA7 RHBDF1 GAB1 MRTFB SNX33 FZD7 BAHCC1 BCL2L2 CUX1
VEGFA CASKIN2 LIFR NOTCH3 MLLT1 IRS1 TNS2 LAMA5 TACC2 KMT2B LTBP1 PTPRK LRP5 ABL1 SMOC2 BCORL1 EPHB4 BAIAP2L1 CIC WDR90 TNRC18 MAP3K6 PTK7 SMARCA1 DOCK6
TANC1 DTX4 MMP15 PLEKHH3 SS18L1 MICALL2 MLLT6 KIAA1549 VWA1 RBPMS IGF1R PPP1R13L SPTBN1 NAB2 NTRK3 ZNF703 GOLGA2P7 TEAD3 DOCK1 SEMA3F HEY2 PLXNB1 SH3D19 NCOR2 ERBB2
SDC1 CCM2L CRTC1
